Organism: Homo sapiens
Source: Rat Genome Database disease ontology annotations
Evidence codes: IMP mutant phenotype; ISO sequence orthology

Genes annotated directly (37):
- STAT3 (signal transducer and activator of transcription 3): ISO PMID:16303927
- MIR145 (microRNA 145): ameliorates, ISO PMID:35445044
- CCL2 (C-C motif chemokine ligand 2): ISO PMID:16710171 | treatment, ISO PMID:19038868
- AMIGO2 (adhesion molecule with Ig like domain 2): treatment, ISO PMID:26553931
- SOD1 (superoxide dismutase 1): ISO PMID:16741961
- PPARG (peroxisome proliferator activated receptor gamma): ISO PMID:18806296
- SERPINE1 (serpin family E member 1): ISO PMID:19443721 | severity, ISO PMID:19443721 | treatment, ISO PMID:11133880
- FAS (Fas cell surface death receptor): ISO PMID:17102953
- NTN1 (netrin 1): treatment, ISO PMID:26670826
- CSNK2A1 (casein kinase 2 alpha 1): ISO PMID:16651637
- PTGER3 (prostaglandin E receptor 3): ISO PMID:12821538
- GHSR (growth hormone secretagogue receptor): treatment, ISO PMID:21642627
- MOBP (myelin associated oligodendrocyte basic protein): ISO PMID:21350694
- GHRL (ghrelin and obestatin prepropeptide): ISO PMID:21642627
- VEGFA (vascular endothelial growth factor A): ISO PMID:15303088 | ameliorates, ISO PMID:35445044
- TNF (tumor necrosis factor): ISO PMID:15681845; ISO PMID:19342600 | ameliorates, ISO PMID:35445044
- KDR (kinase insert domain receptor): ISO PMID:17349140 | treatment, ISO PMID:15951738
- CSNK2B (casein kinase 2 beta): ISO PMID:16651637
- EFNB2 (ephrin B2): ISO PMID:26670826
- CCN1 (cellular communication network factor 1): ameliorates, ISO PMID:35445044
- EPHB4 (EPH receptor B4): treatment, ISO PMID:26670826
- PTAFR (platelet activating factor receptor): treatment, ISO PMID:12356842
- ADIPOQ (adiponectin, C1Q and collagen domain containing): treatment, ISO PMID:19342600
- MIR126 (microRNA 126): ameliorates, ISO PMID:21586283
- HMGB1 (high mobility group box 1): treatment, ISO PMID:24371837
- TUG1 (taurine up-regulated 1): ameliorates, ISO PMID:35445044
- HIF1A (hypoxia inducible factor 1 subunit alpha): ISO PMID:20220049 | ameliorates, ISO PMID:35445044 | treatment, ISO PMID:18087198
- FASLG (Fas ligand): ISO PMID:17102953
- MAPK8 (mitogen-activated protein kinase 8): ISO PMID:19433784
- CASP3 (caspase 3): ameliorates, ISO PMID:35445044
- BCL2 (BCL2 apoptosis regulator): ameliorates, ISO PMID:35445044
- SERPINF1 (serpin family F member 1): susceptibility, ISO PMID:11916948 | treatment, IMP PMID:21281801
- IGF1 (insulin like growth factor 1): ISO PMID:18344903
- CSNK2A2 (casein kinase 2 alpha 2): ISO PMID:16651637
- IL1B (interleukin 1 beta): ameliorates, ISO PMID:35445044
- NDP (norrin cystine knot growth factor NDP): treatment, ISO PMID:20053900
- DLL4 (delta like canonical Notch ligand 4): treatment, ISO PMID:26670826

Disease: Oxygen-Induced Retinopathy
A noninflammatory disorder of the retina, involving neuronal damage induced by hypoxic conditions, that is a widely used animal model of retinopathy of prematurity (ROP).
Identifier: DOID:9002909
Synonyms: OIP; OIR
Parent terms: is a retinopathy of prematurity
